# regulation of miRNA-mediated gene silencing

Organism: Xenopus laevis
Source: Gene Ontology annotations
Aspect: biological process
Evidence codes: IEA electronic annotation

A process that modulates the rate, frequency, or extent of the downregulation of gene expression through the action of microRNAs (miRNAs).

Genes annotated directly (1):
- mael.L (maelstrom spermatogenic transposon silencer L homeolog): acts upstream of or within, IEA

Further genes annotated to more specific terms (6):
- fmr1.S (fragile X messenger ribonucleoprotein 1 S homeolog)
- fxr1.S (FMR1 autosomal homolog 1 S homeolog)
- fmr1.L (fragile X messenger ribonucleoprotein 1 L homeolog)
- dnd1.L (DND microRNA-mediated repression inhibitor 1 L homeolog)
- fxr1.L (FMR1 autosomal homolog 1 L homeolog)
- bcdin3d.L (BCDIN3 domain containing RNA methyltransfease L homeolog)

Identifier: GO:0060964
Synonyms: regulation of gene silencing by microRNA; regulation of gene silencing by miRNA
Parent terms: is a regulation of post-transcriptional gene silencing by regulatory ncRNA
Regulates: regulates miRNA-mediated post-transcriptional gene silencing
Child terms with annotated genes: negative regulation of miRNA-mediated gene silencing (4); positive regulation of miRNA-mediated gene silencing (4)
